microRNA set: Cerebral Cortex
Species: Homo sapiens
Database: miEAA, miRWalk Organs mature

microRNAs (2):
- hsa-miR-34a-5p
- hsa-miR-29a-3p
